Organism: Mus musculus
Source: MSigDB 2026.2.Mm, GO biological process

Members (26):
Ada, Adora1, Adora3, Agr2, Alox12b, Ano1, Atg5, Atg7, Cyba, Egfr, Enpp1, Fosl2, Htr4, Map1lc3b, Muc2, Nlrp6, P2ry2, Prkce, Ptger1, Ptger2, Ptger3, Ptger4, Scnn1b, Sytl2, Traf3ip2,
Vamp8

Gene list: GOBP_MUCUS_SECRETION
mucus secretion
Exact source: GO:0070254
